Organism: Nakaseomyces glabratus CBS 138
Source: Gene Ontology annotations
Aspect: biological process
Evidence codes: IEA electronic annotation

Genes annotated directly (3):
- CAGL0F00759g: acts upstream of or within, IEA
- CAGL0L07172g: acts upstream of or within, IEA
- CAGL0L07216g: acts upstream of or within, IEA

GO term: protein O-linked glycosylation
A glycoprotein biosynthetic process starting with the covalent linkage of carbohydrate or carbohydrate derivative unit via a glycosidic bond to the oxygen atom of a serine, threonine, hydroxylysine, hydroxyproline or tyrosine side chain in a protein, which can be further elongated with the sequential addition of sugar units resulting in the formation of a protein O-linked glycan.
Identifier: GO:0006493
Synonyms: protein amino acid O-linked glycosylation
Parent terms: is a glycoprotein biosynthetic process
